MP_ABNORMAL_ADENOHYPOPHYSIS_MORPHOLOGY
Mus musculus, MSigDB 2026.2.Mm, Mammalian Phenotype Ontology

any structural anomaly of the anterior part of the pituitary that secretes a variety of hormones; its function is regulated by the hypothalamus

Exact source: MP:0004163

Members (87):
- Dmd (dystrophin, muscular dystrophy)
- Anxa1 (annexin A1)
- Cir1
- Npc1 (NPC intracellular cholesterol transporter 1)
- Drd2 (dopamine receptor D2)
- Tbx19 (T-box 19)
- Pitx2 (paired-like homeodomain transcription factor 2)
- Tle5 (TLE family member 5, transcriptional modulator)
- Psph (phosphoserine phosphatase)
- Nog (noggin)
- Egr1 (early growth response 1)
- Slc20a2 (solute carrier family 20, member 2)
- Trappc9 (trafficking protein particle complex 9)
- Fgfr2 (fibroblast growth factor receptor 2)
- H13 (histocompatibility 13)
- Nsmf (NMDA receptor synaptonuclear signaling and neuronal migration factor)
- Cdk4 (cyclin dependent kinase 4)
- Chd7 (chromodomain helicase DNA binding protein 7)
- Sytl4 (synaptotagmin-like 4)
- Insm1 (insulinoma-associated 1)
- Actn4 (actinin alpha 4)
- Gsx1 (GS homeobox 1)
- Pgap1 (post-GPI attachment to proteins 1)
- Irs2 (insulin receptor substrate 2)
- Serp1 (stress-associated endoplasmic reticulum protein 1)
- Wdr11 (WD repeat domain 11)
- Bmp4 (bone morphogenetic protein 4)
- Adamts3 (ADAM metallopeptidase with thrombospondin type 1 motif 3)
- Tcof1 (treacle ribosome biogenesis factor 1)
- Hmx3 (H6 homeobox 3)
- Sh3pxd2a (SH3 and PX domains 2A)
- Slc6a3 (solute carrier family 6 (neurotransmitter transporter, dopamine), member 3)
- B9d2 (B9 protein domain 2)
- Lhx3 (LIM homeobox protein 3)
- Atg5 (autophagy related 5)
- Coro1c (coronin, actin binding protein 1C)
- Kl (klotho)
- Gal (galanin and GMAP prepropeptide)
- Prl (prolactin)
- Chtop (chromatin target of PRMT1)
- Nkx2-1 (NK2 homeobox 1)
- Tpst2 (protein-tyrosine sulfotransferase 2)
- Pitx1 (paired-like homeodomain transcription factor 1)
- Prop1 (paired like homeodomain factor 1)
- Otx2 (orthodenticle homeobox 2)
- Ghrhr (growth hormone releasing hormone receptor)
- Hesx1 (homeobox gene expressed in ES cells)
- Tcf7l2 (transcription factor 7 like 2, T cell specific, HMG box)
- Nr5a1 (nuclear receptor subfamily 5, group A, member 1)
- Cga (glycoprotein hormones, alpha subunit)
- Sox3 (SRY (sex determining region Y)-box 3)
- B4galt1 (UDP-Gal:betaGlcNAc beta 1,4- galactosyltransferase, polypeptide 1)
- Tshr (thyroid stimulating hormone receptor)
- Brd2 (bromodomain containing 2)
- Wnt4 (WNT family member 4)
- Smpd3 (sphingomyelin phosphodiesterase 3, neutral)
- Thrb (thyroid hormone receptor beta)
- Rala (Ras like proto-oncogene A)
- Dmxl2 (Dmx-like 2)
- Rpgrip1l (Rpgrip1-like)
- Lats1 (large tumor suppressor)
- Fuz (fuzzy planar cell polarity protein)
- Isl1 (ISL1 transcription factor, LIM/homeodomain)
- Capza2 (capping actin protein of muscle Z-line subunit alpha 2)
- Sox2 (SRY (sex determining region Y)-box 2)
- Cacna2d2 (calcium channel, voltage-dependent, alpha 2/delta subunit 2)
- Atp11a (ATPase, class VI, type 11A)
- Hhex (hematopoietically expressed homeobox)
- Slc25a20 (solute carrier family 25 (mitochondrial carnitine/acylcarnitine translocase), member 20)
- Fshr (follicle stimulating hormone receptor)
- Duox2 (dual oxidase 2)
- Dhx35 (DEAH-box helicase 35)
- Traf6 (TNF receptor-associated factor 6)
- Pou1f1 (POU domain, class 1, transcription factor 1)
- Foxc1 (forkhead box C1)
- Pax8 (paired box 8)
- Esr1 (estrogen receptor 1 (alpha))
- Lhx4 (LIM homeobox protein 4)
- Gh (growth hormone)
- Kifbp (kinesin family binding protein)
- Npat (nuclear protein in the AT region)
- Cmip (c-Maf inducing protein)
- Six1 (sine oculis-related homeobox 1)
- Lep (leptin)
- Fgf10 (fibroblast growth factor 10)
- Scg5 (secretogranin V)
- Atcay (ATCAY kinesin light chain interacting caytaxin)
